# vitamin E metabolic process

Organism: Macaca mulatta
Source: Gene Ontology annotations
Aspect: biological process
Evidence codes: IBA biological aspect of ancestor; IEA electronic annotation; ISS sequence or structural similarity

The chemical reactions and pathways involving vitamin E, tocopherol, which includes a series of eight structurally similar compounds. Alpha-tocopherol is the most active form in humans and is a powerful biological antioxidant.

Genes annotated directly (3):
- TTPA (alpha tocopherol transfer protein): involved in, IBA
- CYP4F11 (cytochrome P450 family 4 subfamily F member 11): involved in, ISS
- NQO1 (NAD(P)H quinone dehydrogenase 1): involved in, IEA

Identifier: GO:0042360
Synonyms: tocopherol metabolic process; tocopherol metabolism; vitamin E metabolism
Parent terms: is a metabolic process
